Organism: Homo sapiens
Source: Harmonizome dataset GO Biological Process Annotations
Set type: biological process
Association: gene-biological process associations from curated gene annotations
Measurement: association by literature curation

Genes (10):
CD2 CD58 F2R F2RL1 FCN1 FFAR2 HYAL2 NLRP10 PYCARD WNT5A

Set: positive regulation of interleukin-8 secretion
Any process that activates or increases the frequency, rate or extent of interleukin-8 secretion. (Gene Ontology, GO_2000484)
Link: http://amigo.geneontology.org/amigo/term/GO:2000484
